# BATIMASTAT

Organism: Homo sapiens
Source: DGIdb

Targets (4):
- CXCL2 (C-X-C motif chemokine ligand 2): NCI
- MMP1 (matrix metallopeptidase 1): inhibitor; GuideToPharmacology
- MMP13 (matrix metallopeptidase 13): inhibitor; GuideToPharmacology
- MMP3 (matrix metallopeptidase 3): inhibitor; GuideToPharmacology
